Organism: Homo sapiens
Source: Harmonizome dataset GeneRIF Biological Term Annotations
Set type: biological term
Association: gene-biological term associations from literature-supported statements describing functions of genes
Measurement: association by literature curation

Genes (860):
A2M, ABCB1, ABCC1, ABCG2, ABL1, ACE, ACE2, ACTN1, ACVR1B, ADAM17, ADARB1, ADCYAP1, ADIPOQ, ADM, ADORA2A, ADRA2B, AGER, AGT, AGTR1, AHSG, AIF1, AIFM1, AKT1, AKT3, ALCAM,
ALS2, ALS2CL, AMER1, ANG, ANGPT2, ANKRD1, ANKRD2, ANKRD55, ANOS1, ANXA1, AOC3, APCS, APEX1, APLNR, APOA1, APOE, APP, AQP1, AQP4, AR, ARHGEF28, ARSA, ATG16L2, ATG5, ATXN2,
AXL, BACE1, BAG6, BAK1, BANK1, BAX, BCHE, BCL11A, BCL2L1, BDKRB1, BDNF, BIRC2, BIRC3, BIRC5, BLK, BMP4, BPI, BRCA1, BSG, BSN, BTBD10, BTNL2, C19orf12, C3, C4A,
C7, C9orf72, CABIN1, CACNA1S, CALB2, CALR, CAMK1G, CAMP, CARTPT, CASP1, CASP3, CAT, CAV1, CBLB, CBX5, CCL18, CCL2, CCL20, CCL21, CCL22, CCL23, CCL26, CCL5, CCL7, CCN2,
CCN3, CCR1, CCR2, CCR5, CCR6, CCR7, CCS, CD109, CD14, CD163, CD19, CD1A, CD1E, CD2, CD22, CD226, CD24, CD244, CD247, CD274, CD276, CD28, CD34, CD36, CD4,
CD40, CD40LG, CD44, CD46, CD47, CD5, CD58, CD6, CD70, CD72, CD80, CD8A, CDH11, CDH5, CDK2AP1, CDK5R1, CDK6, CDKN1C, CDX2, CENPA, CENPB, CERS6, CFD, CFH, CHAT,
CHCHD10, CHGA, CHGB, CHI3L1, CHIA, CHIT1, CHMP2B, CHRNA3, CHRNA4, CHRNB4, CIITA, CKB, CLDN3, CLEC16A, CNP, CNR1, CNR2, CNTF, CNTN2, COL15A1, COL1A1, COL1A2, COMP, COMT, CORO1A,
CP, CR2, CREB1, CRP, CRYAB, CSF1R, CSK, CSPG4, CST3, CTLA4, CTNNB1, CTSD, CTSG, CTSS, CTSV, CX3CL1, CX3CR1, CXCL10, CXCL11, CXCL12, CXCL13, CXCL16, CXCL5, CXCL8, CXCL9,
CXCR2, CXCR3, CXCR4, CXCR5, CXCR6, CYFIP2, CYP24A1, CYP27A1, CYP27B1, CYP2D6, CYP7A1, DAB2, DAO, DARS2, DCTN1, DDIT3, DDIT4, DDR2, DHCR7, DHX58, DIPK1A, DKK1, DNAJB1, DNM1L, DNMT1,
DOK5, DPP6, EBF1, ECT2, EDN1, EDNRB, EGF, EIF2B5, EIF2S1, ELN, ELP3, ENG, ENPP2, ENTPD1, EOMES, EPO, EQTN, ERAP1, ERBB4, ERLIN2, ESR1, EVI5, EXOSC10, F2RL1, FADD,
FAM167A, FAS, FASLG, FBN1, FBXO32, FCAR, FCGR1BP, FCGR2A, FCGR2B, FCGR3A, FCGR3B, FGB, FGF2, FGGY, FGL2, FIG4, FIS1, FLI1, FLNA, FLT1, FOSL2, FOXE3, FOXP3, FTO, FUS,
FXN, GABPA, GAD1, GAPDH, GATA3, GC, GCA, GDE1, GDF15, GEMIN2, GFAP, GFI1, GH1, GHRL, GHSR, GLO1, GLRA1, GPC5, GPX3, GRIA1, GRIA2, GRIA3, GRIA4, GRIN1, GRIN2B,
GRIN3B, GRK2, GRM1, GRM2, GRN, GSK3B, GSTM1, GSTP1, GZMA, GZMB, H3-4, H6PD, HAVCR2, HAX1, HCRT, HDAC1, HDAC11, HDAC2, HDAC4, HDAC7, HFE, HGF, HIF1A, HLA-A, HLA-B,
HLA-C, HLA-DPB1, HLA-DPB2, HLA-DQA1, HLA-DQB1, HLA-DRA, HLA-DRB1, HLA-DRB5, HLA-E, HLA-G, HMGB1, HMOX1, HNRNPA1, HNRNPA2B1, HNRNPA3, HP, HRAS, HRH4, HSD17B10, HSF1, HSP90AB1, HSPA1A, HSPA1B, HSPA2, HSPA4,
HSPB1, HTATIP2, HTR2A, HTT, ICAM1, ICAM3, ICOS, ICOSLG, IDI1, IDI2, IDO1, IFI16, IFI27, IFIH1, IFN1@, IFNA1, IFNA17, IFNAR1, IFNB1, IFNG, IFNL3, IFNLR1, IGF1, IGF1R, IGFBP3,
IGFBP4, IGFBP5, IGHV4-39, IGK, IGL, IKBKB, IL10, IL12A, IL12B, IL12RB1, IL12RB2, IL13, IL13RA2, IL16, IL17A, IL17C, IL17F, IL17RA, IL18, IL18R1, IL1A, IL1B, IL1RN, IL2, IL20,
IL21, IL21R, IL22, IL22RA2, IL23A, IL23R, IL27, IL2RA, IL2RB, IL33, IL4, IL4R, IL5RA, IL6, IL6R, IL6ST, IL7R, IL9, IRAK1, IRF1, IRF5, IRF7, IRF8, IRS1, ITGA1,
ITGA3, ITGA4, ITGAM, ITGAX, ITGB1, ITIH4, ITPR2, JAZF1, JUN, KCNA2, KCNA3, KCNA5, KCNH7, KCNIP1, KCNJ10, KCNK5, KCNN4, KDM3A, KDM6B, KIAA0319L, KIF1B, KIF21B, KIF5A, KIFAP3, KIR2DL1,
KIR2DL2, KIR2DL3, KIR2DS1, KIR3DL1, KIR3DS1, KLC1, KLK6, KLRB1, KLRC2, KLRK1, LAMB2, LAMC1, LEP, LEPR, LGALS3, LGALS9, LIF, LILRA3, LINGO1, LMNB1, LOC643387, LOX, LRRK2, LTA, MAN2B1,
MAP1B, MAP1LC3A, MAP1LC3B, MAPK1, MAPK14, MAPK3, MAPT, MAVS, MBL2, MBP, MC1R, MCAM, MCL1, MCM7, MECP2, MEFV, MERTK, MET, MFN1, MGAT5, MICA, MICB, MIF, MIR126, MIR146A,
MIR150, MIR155, MIR15A, MIR17, MIR181C, MIR196A2, MIR204, MIR206, MIR20A, MIR218-1, MIR30B, MIR326, MIR338, MIR633, MIR922, MKI67, MMEL1, MMP1, MMP12, MMP14, MMP2, MMP25, MMP3, MMP7, MMP8,
MMP9, MOG, MPHOSPH9, MPO, MPZ, MS4A1, MSRA, MST1, MST1R, MT-ATP6, MT-ATP8, MT-ND1, MT-ND5, MT-TL1, MTHFR, MTNR1B, MTOR, MUC1, MUC5B, MX1, MYBPH, MYO9B, NAIP, NAPEPLD, NCAM1,
NCF1, NDN, NECTIN2, NEFH, NEFL, NEFM, NEWENTRY, NFASC, NFE2L2, NFKB1, NFKBIA, NGF, NIPA1, NLRP1, NLRP3, NOD2, NOG, NOS1, NOS2, NOS3, NOTCH1, NOTCH3, NOTCH4, NPPB, NQO1,
NR3C1, NR4A1, NR4A3, NRG1, NT5E, NTF3, NTF4, NTRK2, NUCLEOLIN, OAS1, OAS2, OASL, OGG1, OLIG1, OPA1, OPTN, P4HB, PABPC1, PADI2, PADI4, PALB2, PANX1, PANX2, PANX3, PARK7,
PARP1, PCNA, PDCD1, PDGFA, PDGFB, PDGFRA, PDGFRB, PDPN, PECAM1, PFN1, PGF, PGR, PIAS4, PIK3C2B, PIN1, PINK1, PKD1, PKN1, PLA2G10, PLA2G4A, PLA2G7, PLAT, PLAU, PLAUR, PLCE1,
PLD4, PLP1, PNMT, POLDIP3, POLR3A, POLR3D, PON1, PON2, PON3, PPARG, PPARGC1A, PPP1R15A, PREP, PRF1, PRKN, PRL, PRNP, PRPH, PRSS3, PSORS1C1, PTAFR, PTGS2, PTPN22, PTPN6, PTPRC,
PTPRCAP, PTX3, PVALB, PXK, RAB5A, RARRES2, RBBP4, RBBP9, RBM45, RBP4, RCN1, RELA, RETN, RGCC, RGS1, RGS7, RHEB, RHOB, RIGI, RLN2, RNASE2, RNF19A, RPL5, RPS6, RPS6KA2,
RPS6KB1, RPTOR, RRAD, RRP9, RTN4, RXFP1, S100A7, S100A8, S100A9, S1PR1, S1PR2, S1PR5, SAA1, SCG2, SCN1A, SCN3B, SCN5A, SCN8A, SELE, SELL, SELP, SELPLG, SEMA4A, SERPINB2, SERPINE1,
SETX, SFRP1, SFTPB, SFTPD, SH2B3, SHH, SIGLEC1, SIGLEC7, SIGMAR1, SIRT1, SIRT2, SKOR1, SLC11A1, SLC11A2, SLC1A1, SLC1A2, SLC1A3, SLC25A27, SLC6A4, SLC6A6, SLC7A11, SMAD2, SMAD3, SMAD7, SMN1,
SMN2, SNRNP35, SOCS1, SOD1, SOD2, SOD3, SOX17, SOX8, SPAG9, SPAST, SPG11, SPP1, SQSTM1, SRR, SS18L1, ST8SIA1, STAT1, STAT3, STAT4, STK11, STMN1, SUMF1, SUSD2, SUV39H2, SV2A,
SV2B, SV2C, SWAP70, SYN3, TAF15, TALDO1, TAP1, TAP2, TARDBP, TBATA, TBX21, TERT, TFAM, TGFB1, TGFB2, TGFBR1, TGFBR2, THY1, TIMP1, TIMP2, TIMP3, TIMP4, TKT, TLR2, TLR3,
TLR4, TLR7, TLR8, TLR9, TMEM106B, TMEM39A, TNF, TNFAIP3, TNFRSF11B, TNFRSF19, TNFRSF1A, TNFRSF1B, TNFRSF4, TNFRSF9, TNFSF10, TNFSF11, TNFSF12, TNFSF13, TNFSF13B, TNFSF14, TNFSF18, TNFSF4, TNFSF9, TNIP1, TNNT2,
TOP1, TP53, TPH2, TPI1, TPMT, TPSAB1, TRAF2, TRAF6, TRB, TRBV5-2, TREM1, TREM2, TREX1, TRIM21, TRPM2, TRPM4, TRPV1, TSC1, TSC2, TSLP, TSPO, TTR, TXNRD1, TYK2, TYROBP,
UBE2L3, UBQLN1, UBQLN2, UCP2, UNC13A, USP18, UTS2, VAPA, VAPB, VAV2, VCP, VDR, VEGFA, VEGFB, VEGFD, VGF, VIP, VIPR2, VPS54, VSNL1, VTN, VWF, WRN, WT1, XAF1,
XCL1, XIAP, XRCC1, XRCC4, XRCC5, YWHAB, ZBTB46, ZC3HAV1, ZNF433, ZNF512B

Gene set: sclerosis
